Organism: Rattus norvegicus
Source: Gene Ontology annotations
Aspect: biological process
Evidence codes: ISO sequence orthology; ISS sequence or structural similarity

Genes annotated directly (1):
- Abcb7 (ATP binding cassette subfamily B member 7): involved in, ISS; ISO

GO term: positive regulation of iron-sulfur cluster assembly
Any process that activates or increases the frequency, rate or extent of iron-sulfur cluster assembly.
Identifier: GO:1903331
Synonyms: positive regulation of iron-sulphur cluster assembly; up regulation of iron-sulfur cluster assembly; up regulation of iron-sulphur cluster assembly; up-regulation of iron-sulfur cluster assembly; up-regulation of iron-sulphur cluster assembly; upregulation of iron-sulfur cluster assembly
Parent terms: is a positive regulation of cellular component organization; is a regulation of iron-sulfur cluster assembly
Regulates: positively regulates iron-sulfur cluster assembly
